Compound: BROMOCRIPTINE
Species: Homo sapiens
Database: DGIdb

Targets (28):
- HTR2A (5-hydroxytryptamine receptor 2A): agonist; GuideToPharmacology
- ABCB1 (ATP binding cassette subfamily B member 1): NCI
- ADRA2B (adrenoceptor alpha 2B): inhibitor; GuideToPharmacology
- SAG (S-antigen visual arrestin): NCI
- NPY (neuropeptide Y): NCI
- ADRA2C (adrenoceptor alpha 2C): inhibitor; GuideToPharmacology
- VDR (vitamin D receptor): DTC
- DRD3 (dopamine receptor D3): agonist; GuideToPharmacology, TdgClinicalTrial
- EHMT2 (euchromatic histone lysine methyltransferase 2): DTC
- DRD2 (dopamine receptor D2): agonist; GuideToPharmacology, TEND, TTD, TdgClinicalTrial
- DRD4 (dopamine receptor D4): inhibitor; GuideToPharmacology
- HTR1D (5-hydroxytryptamine receptor 1D): agonist; GuideToPharmacology
- LEP (leptin): NCI
- IL2 (interleukin 2): NCI
- HTR6 (5-hydroxytryptamine receptor 6): agonist; GuideToPharmacology
- NFE2L2 (NFE2 like bZIP transcription factor 2): NCI
- HTR1B (5-hydroxytryptamine receptor 1B): agonist; GuideToPharmacology
- FOS (Fos proto-oncogene, AP-1 transcription factor subunit): NCI
- CYP1A2 (cytochrome P450 family 1 subfamily A member 2): NCI
- HTR1A (5-hydroxytryptamine receptor 1A): agonist; GuideToPharmacology
- DRD5 (dopamine receptor D5): agonist; GuideToPharmacology
- MYC (MYC proto-oncogene, bHLH transcription factor): NCI
- HTR2C (5-hydroxytryptamine receptor 2C): agonist; GuideToPharmacology
- GDNF (glial cell derived neurotrophic factor): NCI
- ADRA2A (adrenoceptor alpha 2A): inhibitor; GuideToPharmacology
- AR (androgen receptor): DTC
- HTR2B (5-hydroxytryptamine receptor 2B): inhibitor; GuideToPharmacology
- DRD1 (dopamine receptor D1): agonist; DTC, GuideToPharmacology
